microRNA set: fatty acid synthase activity (GO:0004312)
Species: Rattus norvegicus
Database: miEAA, GO Annotations indirect mature

microRNAs (1):
rno-miR-122-5p
